BL1547 (DYRK2)
Homo sapiens, Harmonizome dataset NURSA Protein Complexes

Set type: protein complex
Association: protein-protein complex associations by identification of protein in complex recovered using IP-MS
Measurement: protein complex by immuno-precipitation followed by mass spectrometry

Genes (111):
- ABCF3 (ATP binding cassette subfamily F member 3)
- ACTB (actin beta)
- AHNAK (AHNAK nucleoprotein)
- AKAP8L (A-kinase anchoring protein 8 like)
- ANLN (anillin, actin binding protein)
- APOA1 (apolipoprotein A1)
- ARFGEF2 (ARF guanine nucleotide exchange factor 2)
- ARHGEF2 (Rho/Rac guanine nucleotide exchange factor 2)
- C4B (complement C4B (Chido/Rodgers blood group))
- CAND1 (cullin associated and neddylation dissociated 1)
- CCAR2 (cell cycle and apoptosis regulator 2)
- CCHCR1 (coiled-coil alpha-helical rod protein 1)
- CCT2 (chaperonin containing TCP1 subunit 2)
- CDC5L (cell division cycle 5 like)
- CEP170 (centrosomal protein 170)
- CKAP5 (cytoskeleton associated protein 5)
- CLASP2 (cytoplasmic linker associated protein 2)
- CNOT10 (CCR4-NOT transcription complex subunit 10)
- COPZ1 (coat protein complex I subunit zeta 1)
- CSE1L (chromosome segregation 1 like)
- CTNND1 (catenin delta 1)
- CUL4A (cullin 4A)
- DAB2 (DAB adaptor protein 2)
- DDX39A (DExD-box helicase 39A)
- DNM2 (dynamin 2)
- DVL3 (dishevelled segment polarity protein 3)
- EEF1A1 (eukaryotic translation elongation factor 1 alpha 1)
- EEF1G (eukaryotic translation elongation factor 1 gamma)
- EIF4A1 (eukaryotic translation initiation factor 4A1)
- EIF4A3 (eukaryotic translation initiation factor 4A3)
- EMSY (EMSY transcriptional repressor, BRCA2 interacting)
- ENO1 (enolase 1)
- FASN (fatty acid synthase)
- FLNA (filamin A)
- FUBP1 (far upstream element binding protein 1)
- GAPVD1 (GTPase activating protein and VPS9 domains 1)
- GCN1 (GCN1 activator of EIF2AK4)
- GTF2I (general transcription factor IIi)
- HADHA (hydroxyacyl-CoA dehydrogenase trifunctional multienzyme complex subunit alpha)
- HAUS5 (HAUS augmin like complex subunit 5)
- HCFC1 (host cell factor C1)
- HNRNPM (heterogeneous nuclear ribonucleoprotein M)
- HNRNPU (heterogeneous nuclear ribonucleoprotein U)
- HSP90AA1 (heat shock protein 90 alpha family class A member 1)
- HSP90AB1 (heat shock protein 90 alpha family class B member 1)
- HSP90B1 (heat shock protein 90 beta family member 1)
- HSPA1A (heat shock protein family A (Hsp70) member 1A)
- HSPA5 (heat shock protein family A (Hsp70) member 5)
- HSPA8 (heat shock protein family A (Hsp70) member 8)
- HSPD1 (heat shock protein family D (Hsp60) member 1)
- IPO5 (importin 5)
- IPO7 (importin 7)
- IPO8 (importin 8)
- IQGAP1 (IQ motif containing GTPase activating protein 1)
- KDM1A (lysine demethylase 1A)
- KIF23 (kinesin family member 23)
- KIF2C (kinesin family member 2C)
- KPNB1 (karyopherin subunit beta 1)
- LARS1 (leucyl-tRNA synthetase 1)
- LMNA (lamin A/C)
- MAD1L1 (mitotic arrest deficient 1 like 1)
- MRE11 (MRE11 double strand break repair nuclease)
- MYCBP (MYC binding protein)
- NCBP1 (nuclear cap binding protein subunit 1)
- NDRG1 (N-myc downstream regulated 1)
- NIBAN2 (niban apoptosis regulator 2)
- NUCLEOLIN (nucleolin multifunctional protein)
- NUMA1 (nuclear mitotic apparatus protein 1)
- NUP107 (nucleoporin 107)
- OGT (O-linked N-acetylglucosamine (GlcNAc) transferase)
- PARP1 (poly(ADP-ribose) polymerase 1)
- PATL1 (PAT1 homolog 1, processing body mRNA decay factor)
- PCBP1 (poly(rC) binding protein 1)
- PCBP2 (poly(rC) binding protein 2)
- PCMT1 (protein-L-isoaspartate (D-aspartate) O-methyltransferase)
- PDS5A (PDS5 cohesin associated factor A)
- PHGDH (phosphoglycerate dehydrogenase)
- PLOD1 (procollagen-lysine,2-oxoglutarate 5-dioxygenase 1)
- PPIA (peptidylprolyl isomerase A)
- PRKAR2A (protein kinase cAMP-dependent type II regulatory subunit alpha)
- RACGAP1 (Rac GTPase activating protein 1)
- RAD50 (RAD50 double strand break repair protein)
- RANGAP1 (Ran GTPase activating protein 1)
- RFX7 (regulatory factor X7)
- RMI1 (RecQ mediated genome instability 1)
- RUVBL1 (RuvB like AAA ATPase 1)
- RUVBL2 (RuvB like AAA ATPase 2)
- SBNO1 (strawberry notch homolog 1)
- SMC1A (structural maintenance of chromosomes 1A)
- SMC2 (structural maintenance of chromosomes 2)
- SMC3 (structural maintenance of chromosomes 3)
- SMC4 (structural maintenance of chromosomes 4)
- SPAG5 (sperm associated antigen 5)
- STAT3 (signal transducer and activator of transcription 3)
- TARBP1 (tRNA guanosine 2 -O-methyltransferase TARBP1)
- TBC1D2B (TBC1 domain family member 2B)
- TLN1 (talin 1)
- TNPO1 (transportin 1)
- TRAFD1 (TRAF-type zinc finger domain containing 1)
- TRIM21 (tripartite motif containing 21)
- TRIP13 (thyroid hormone receptor interactor 13)
- TTK (TTK protein kinase)
- TUBA1B (tubulin alpha 1b)
- TUBA4A (tubulin alpha 4a)
- TUBB (tubulin beta class I)
- TUBB3 (tubulin beta 3 class III)
- TUBGCP3 (tubulin gamma complex component 3)
- UBC (ubiquitin C)
- VIM (vimentin)
- WRNIP1 (WRN helicase interacting protein 1)
- ZBTB25 (zinc finger and BTB domain containing 25)
